# Bone U2-OS BTO:0001938 TCL BioRep2 heavy

Organism: Homo sapiens
Source: Enrichr library ProteomicsDB 2020
Set type: proteins with high abundance in a cell line or tissue by mass spectrometry
Resource: https://www.proteomicsdb.org/

Genes (172):
LYST, MRPS14, GPNMB, CRYAB, DUSP3, ARHGAP39, ATP5F1D, EIF5A, TP53I3, ATP5ME, TMEM9, BNIP3L, H2AC21, A2M, RPS23, PDLIM4, PHF21A, CNN1, RPS15A, RPS28, NME2, MAGEB2, LATS1, DHRS2, C6orf120,
RPS18, PEA15, RCN1, CYRIA, CASZ1, PYCR1, MRPL27, RPS27L, ADAT1, RPS20, RPL23A, PMM1, HMGA1, MEA1, MXRA7, BAX, SNRPF, STARD13, GTF2IRD1, POTEF, FBXO11, TTC21B, TBX3, CHCHD1, NME1,
BARD1, RPL38, RPS19, RNF5, FAAP100, RPS16, ARHGDIA, TNRC18, ZBTB2, ATP5MG, MRPS17, NUDT1, TNRC6C, SUB1, UBE2K, CPA4, SNRPE, RPL17, RBP1, COX7A2, HINT1, NENF, SYNPO, FXN, RPL7,
RPL21, SRXN1, CHLSN, SLIRP, NEDD8, SDC2, SEC61B, RPL31, RPS14, PPIB, PLXNA2, C15orf40, TMEM106B, HSPB8, MANSC1, LAMTOR3, PATJ, TUSC2, CSPP1, NINJ1, UQCRFS1, NDEL1, CKS1B, EPB41L3, RPS25,
RPS13, KDM6A, RPS26, CETN2, AHDC1, H1-1, SREBF2, SNX14, S100A10, RGL2, NNMT, REST, LARP6, H1-0, MAGOHB, TAGLN2, ACBD7, RANBP1, RPL13A, DAP, SOD2, HINT2, RPL27, RPS21, PPP1R14B,
RCN3, HSPE1, ERH, ITGB8, COX5A, STMN1, MED31, SIK2, CDV3, PCBD1, POLI, EVI5, TRERF1, CCT6B, CALB2, FOSL2, SLC39A10, RPS15, TPM3, USP40, ENO2, PFN2, BCOR, RBM3, LMTK2,
RPL18, CBFA2T2, MCFD2, EPC1, IER3IP1, RPL10A, SENP6, PFDN4, RPLP2, KDELR1, SPCS1, GSTT1, IL18, MIF, TPCN1, RPL22, PXMP2, RPL7A, CYB5A, PPP1R14C, PHF12, FCER1G
